# WAY-382818

Organism: Homo sapiens
Source: Probes & Drugs

Targets (7):
- CYP3A4 (cytochrome P450 family 3 subfamily A member 4): biochemical pActivity 4.9
- HSD17B10 (hydroxysteroid 17-beta dehydrogenase 10): biochemical pActivity 4.5
- KMT2A (lysine methyltransferase 2A): biochemical pActivity 5.55
- MAPK1 (mitogen-activated protein kinase 1): biochemical pActivity 4.72
- MAPT (microtubule associated protein tau): biochemical pActivity 5.38
- MEN1 (menin 1): biochemical pActivity 5.55
- RORC (RAR related orphan receptor C): biochemical pActivity 5.5
